# Carcinoma of Male Breast

Organism: Homo sapiens
Source: DisGeNET, curated associations
Class: Neoplastic Process

Associated genes (4):
- AR (androgen receptor): score 0.40; CTD; 2 papers
- CHEK2 (checkpoint kinase 2): score 0.39; CTD; 1 papers
- TOX3 (TOX high mobility group box family member 3): score 0.32; CTD; 1 papers
- RAD51B (RAD51 paralog B): score 0.31; CTD; 1 papers

UMLS: C0238033
